BCHE (butyrylcholinesterase) cell, small intestine
Homo sapiens, Human Reference Atlas ASCT+B tables

Located in: Epithelium
Organ: small intestine
References: DOI: 10.1016/j.celrep.2021.108819

Gene markers (4):
BEST4 CFTR guanylin uroguanylin
